GO term: positive regulation of proteasomal ubiquitin-dependent protein catabolic process
Species: Drosophila melanogaster
Database: Gene Ontology annotations
Description: Any process that activates or increases the frequency, rate or extent of the breakdown of a protein or peptide by hydrolysis of its peptide bonds, initiated by the covalent attachment of ubiquitin, and mediated by the proteasome.
Identifier: GO:0032436
Synonyms: up regulation of proteasomal ubiquitin-dependent protein catabolic process; up-regulation of proteasomal ubiquitin-dependent protein catabolic process; upregulation of proteasomal ubiquitin-dependent protein catabolic process
Parent terms: is a regulation of proteasomal ubiquitin-dependent protein catabolic process; is a positive regulation of proteasomal protein catabolic process; is a positive regulation of ubiquitin-dependent protein catabolic process
Regulates: positively regulates proteasome-mediated ubiquitin-dependent protein catabolic process
Child terms with annotated genes: positive regulation of anaphase-promoting complex-dependent catabolic process (4)
Aspect: biological process
Evidence codes: IBA biological aspect of ancestor; IDA direct assay; IEA electronic annotation; IGI genetic interaction; IMP mutant phenotype; ISS sequence or structural similarity

Genes annotated directly (37):
- Apc2 (Adenomatous polyposis coli 2): involved in, IMP PMID:21471006
- Axn (Axin): involved in, IMP PMID:21471006; IBA
- CkIalpha (Casein kinase Ialpha): involved in, IMP PMID:11927557; IMP (has input arm) PMID:11955436; IMP PMID:19364825
- Cul1 (Cullin 1): involved in, IMP PMID:22359584
- Cul2 (Cullin 2): involved in, IDA PMID:11006129; IMP PMID:30308158
- dco (discs overgrown): involved in, IMP PMID:19364825; IBA
- Dlish (Dachs ligand with SH3s): involved in, IGI with slmb PMID:30606799
- ebi (ebi): involved in, IDA PMID:11032805
- eIF4A (eukaryotic translation initiation factor 4A): involved in, IDA (part of negative regulation of BMP signaling pathway) PMID:17115029
- EloB (Elongin B): involved in, IDA PMID:11006129; IMP PMID:30308158
- EloC (Elongin C): involved in, IDA PMID:11006129
- ex (expanded): involved in, IMP PMID:24778256
- Kcmf1 (Potassium channel modulatory factor 1): involved in, IMP PMID:27552662
- muskelin (muskelin): involved in, IMP (has input cup; has input me31B; has input tral) PMID:32573431
- phyl (phyllopod): involved in, IDA PMID:11032805; IMP (has input ttk) PMID:12215542
- PI31 (Proteasome inhibitor 31 kDa): involved in, IDA PMID:21529711; IGI with Prosbeta6 PMID:21529711; IGI with Prosbeta2 PMID:21529711; IMP PMID:21529711
- Pka-C1 (Protein kinase, cAMP-dependent, catalytic subunit 1): involved in, IMP (has input ci; part of negative regulation of smoothened signaling pathway) PMID:9874371
- poe (purity of essence): involved in, IMP PMID:27552662
- Pomp (pomp): involved in, IMP PMID:15899868
- RanBPM (Ran-binding protein M): involved in, IMP (has input cup; has input me31B; has input tral) PMID:32573431
- Rnf146 (Ring finger protein 146): involved in, IMP PMID:30593492
- Roc1a (Regulator of cullins 1a): involved in, IDA PMID:11006129; IMP PMID:22359584
- sgg (shaggy): involved in, IMP PMID:19364825; IBA
- sina (seven in absentia): involved in, IDA PMID:11032805; IMP (has input ttk) PMID:12215542; IDA PMID:18160715
- SkpA (SKP1-related A): involved in, IMP PMID:22359584
- slmb (supernumerary limbs): involved in, IMP (part of negative regulation of canonical Wnt signaling pathway; part of SCF ubiquitin ligase complex) PMID:22359584; IMP PMID:24778256; IDA PMID:25522691; IMP (has input ci; part of negative regulation of smoothened signaling pathway) PMID:9874371
- Sou (Souji): involved in, IMP (has input cup; has input me31B; has input tral) PMID:32573431
- STUB1 (STIP1 homology and U-box containing protein 1): involved in, ISS PMID:10330192
- TER94 (Transitional endoplasmic reticulum 94): involved in, IMP PMID:15899868; IDA PMID:24550005
- Tnks (tankyrase): involved in, IDA PMID:23622245; IMP PMID:30593492
- Ubc6 (Ubiquitin conjugating enzyme 6): involved in, IMP PMID:21205821; IMP PMID:27552662
- UbcE2H (Ubiquitin conjugating enzyme E2H): involved in, IMP (has input cup; has input me31B; has input tral) PMID:32573431
- Ufd1 (Ubiquitin fusion-degradation 1-like): involved in, IMP PMID:15899868
- Ufd4 (Ubiquitin fusion-degradation 4-like): involved in, IMP PMID:27552662; IEA
- Usp5 (Ubiquitin specific protease 5): involved in, IMP PMID:26917723
- Vhl (von Hippel-Lindau): involved in, IDA PMID:11006129
- wds (will die slowly): involved in, IDA PMID:25772304

Genes annotated directly: involved in, IBA (7):
CG2577, CG4497, CG12147, abo, CG31855, CG9962, trbl

Complexes and other annotated entities (1):
- VHL-Elongin C-Elongin B E3 ubiquitin ligase complex: involved in, IDA PMID:11006129

Further genes annotated to more specific terms (4):
fzr fzr2 fzy cort
